Organism: Canis lupus familiaris
Source: Gene Ontology annotations
Aspect: biological process
Evidence codes: IEA electronic annotation

Genes annotated directly (1):
- AQP1 (aquaporin 1): involved in, IEA

GO term: metanephric descending thin limb development
The process whose specific outcome is the progression of the metanephric descending thin limb over time, from its formation to the mature structure. The metanephric descending thin limb is a part of the metanephric loop of Henle situated just after the proximal straight tubule (S3). It extends to the tip of the metanephric loop of Henle.
Identifier: GO:0072220
Parent terms: is a descending thin limb development; part of metanephric loop of Henle development
